# positive regulation of dendrite morphogenesis

Organism: Xenopus tropicalis
Source: Gene Ontology annotations
Aspect: biological process
Evidence codes: IBA biological aspect of ancestor

Any process that activates or increases the frequency, rate or extent of dendrite morphogenesis.

Genes annotated directly (1):
- ss18l1 (synovial sarcoma translocation gene on chromosome 18-like 1): involved in, IBA

Further genes annotated to more specific terms (3):
- dbn1 (drebrin 1)
- dbnl (drebrin like)
- LOC101734770 (mucin-2-like)

Identifier: GO:0050775
Synonyms: up regulation of dendrite morphogenesis; up-regulation of dendrite morphogenesis; upregulation of dendrite morphogenesis
Parent terms: is a positive regulation of cell morphogenesis; is a positive regulation of cell projection organization; is a regulation of dendrite morphogenesis; is a positive regulation of neurogenesis
Regulates: positively regulates dendrite morphogenesis
Child terms with annotated genes: positive regulation of dendritic spine morphogenesis (3)
